Curated Gene Ontology annotations of one organism
Evidence codes: EXP inferred from experiment; IDA direct assay

L-aspartate:2-oxoglutarate transaminase activity (molecular function, GO:0004069)
- Dd703_1457 (Aspartate aminotransferase): enables, EXP PMID:25070637

gluconate dehydratase activity (molecular function, GO:0047929)
- Dd703_0947 (D-galactonate dehydratase family member Dd703_0947): enables, IDA PMID:24697546

magnesium ion binding (molecular function, GO:0000287)
- Dd703_0947: enables, IDA PMID:24697546

mannonate dehydratase activity (molecular function, GO:0008927)
- Dd703_0947: enables, IDA PMID:24697546

carbohydrate catabolic process (biological process, GO:0016052)
- Dd703_0947: involved in, IDA PMID:24697546

Organism: Musicola paradisiaca Ech703
